Organism: Homo sapiens
Source: DGIdb

Targets (5):
- KDM1A (lysine demethylase 1A): inhibitor; DTC, GuideToPharmacology
- PTGIS (prostaglandin I2 synthase): inhibitor; GuideToPharmacology
- MAOB (monoamine oxidase B): inhibitor; ChEMBL, GuideToPharmacology, TEND, TdgClinicalTrial
- CYP1A2 (cytochrome P450 family 1 subfamily A member 2): DTC
- MAOA (monoamine oxidase A): inhibitor; ChEMBL, GuideToPharmacology, TEND, TTD, TdgClinicalTrial

Compound: TRANYLCYPROMINE
